Nrip1 (nuclear receptor interacting protein 1)
Mus musculus, RegNetwork

Targets (9):
Ncoa1 Ncoa3 Esrrb Grip1 Tfcp2l1 Ncor1 Nr2c1 Ncoa2 Rara
